Organism: Homo sapiens
Source: GenCC gene-disease validity submissions

Genes (1):
- GTPBP3 (GTP binding protein 3, mitochondrial): strong (autosomal recessive, Labcorp Genetics (formerly Invitae)) PMID:25434004; supportive (autosomal recessive, Orphanet) PMID:25434004; definitive (autosomal recessive, G2P) PMID:25434004; strong (autosomal recessive, PanelApp Australia) PMID:25434004 PMID:34276756

Disease: combined oxidative phosphorylation defect type 23
Identifier: MONDO:0014525
